NOD2
Homo sapiens, Harmonizome dataset Pathway Commons Protein-Protein Interactions

nucleotide-binding oligomerization domain containing 2. This gene is a member of the Nod1/Apaf-1 family and encodes a protein with two caspase recruitment (CARD) domains and six leucine-rich repeats (LRRs). The protein is primarily expressed in the peripheral blood leukocytes. It plays a role in the immune response to intracellular bacterial lipopolysaccharides (LPS) by recognizing the muramyl dipeptide (MDP) derived from them and activating the NFKB protein. Mutations in this gene have been associated with Crohn disease and Blau syndrome. Alternatively spliced transcript variants encoding distinct isoforms have been found for this gene. [provided by RefSeq, Jun 2014] (NCBI Entrez Gene Database, 64127)

Link: http://www.ncbi.nlm.nih.gov/gene/64127
Set type: interacting protein
Association: protein-protein associations from low-throughput or high-throughput protein-protein interaction data
Measurement: association by data aggregation

Genes (47):
- BIRC2 (baculoviral IAP repeat containing 2)
- MAP2K7 (mitogen-activated protein kinase kinase 7)
- CASP4 (caspase 4)
- SLC15A3 (solute carrier family 15 member 3)
- IKBKG (inhibitor of nuclear factor kappa B kinase regulatory subunit gamma)
- ANKRD17 (ankyrin repeat domain 17)
- SHARPIN (SHANK associated RH domain interactor)
- TNFAIP3 (TNF alpha induced protein 3)
- NAT16 (N-acetyltransferase 16 (putative))
- FIS1 (fission, mitochondrial 1)
- HNF4A (hepatocyte nuclear factor 4 alpha)
- PPP2R5E (protein phosphatase 2 regulatory subunit B'epsilon)
- TRIM27 (tripartite motif containing 27)
- RIPK2 (receptor interacting serine/threonine kinase 2)
- ATG16L1 (autophagy related 16 like 1)
- XIAP (X-linked inhibitor of apoptosis)
- COPS6 (COP9 signalosome subunit 6)
- VIM (vimentin)
- TLE1 (TLE family member 1, transcriptional corepressor)
- GALNT2 (polypeptide N-acetylgalactosaminyltransferase 2)
- UBC (ubiquitin C)
- OLFM4 (olfactomedin 4)
- UBE2V1 (ubiquitin conjugating enzyme E2 V1)
- RIPK1 (receptor interacting serine/threonine kinase 1)
- KAT5 (lysine acetyltransferase 5)
- TRAF6 (TNF receptor associated factor 6)
- SLC15A4 (solute carrier family 15 member 4)
- CASP1 (caspase 1)
- RNF31 (ring finger protein 31)
- MAP2K3 (mitogen-activated protein kinase kinase 3)
- ITCH (itchy E3 ubiquitin protein ligase)
- MAP3K7 (mitogen-activated protein kinase kinase kinase 7)
- ERBIN (erbb2 interacting protein)
- MAP2K4 (mitogen-activated protein kinase kinase 4)
- MAP2K6 (mitogen-activated protein kinase kinase 6)
- UBE2N (ubiquitin conjugating enzyme E2 N)
- NLRP1 (NLR family pyrin domain containing 1)
- SUGT1 (SGT1 assembly cochaperone of MIS12 kinetochore complex)
- CYLD (CYLD lysine 63 deubiquitinase)
- BIRC3 (baculoviral IAP repeat containing 3)
- CASP12 (caspase 12 (gene/pseudogene))
- CHUK (component of inhibitor of nuclear factor kappa B kinase complex)
- SQSTM1 (sequestosome 1)
- RBCK1 (RANBP2-type and C3HC4-type zinc finger containing 1)
- TRAF4 (TNF receptor associated factor 4)
- IKBKB (inhibitor of nuclear factor kappa B kinase subunit beta)
- NLRC4 (NLR family CARD domain containing 4)
